# protoheme IX farnesyltransferase activity

Organism: Bos taurus
Source: Gene Ontology annotations
Aspect: molecular function
Evidence codes: IEA electronic annotation

Catalysis of the reaction: protoheme IX + (2E,6E)-farnesyl diphosphate + H2O = heme O + diphosphate.

Genes annotated directly (1):
- COX10 (cytochrome c oxidase assembly factor heme A:farnesyltransferase COX10): enables, IEA

Identifier: GO:0008495
Synonyms: haem O synthase activity; heme A:farnesyltransferase activity; heme O synthase activity; protohaem IX farnesyltransferase activity
Parent terms: is a prenyltransferase activity
